# decreased circulating aspartate transaminase level

Organism: Rattus norvegicus
Source: Rat Genome Database, Mammalian Phenotype annotations

less than normal concentration in the blood of this enzyme, which catalyzes the reversible transfer of an amine group from l-glutamic acid to oxaloacetic acid, forming alpha-ketoglutaric acid and l-aspartic acid; aids in diagnosis of viral hepatitis and myocardial infarction

Genes whose perturbation gives this phenotype (3):
- Dpp4 (dipeptidylpeptidase 4): PMID:19327106
- Lrrk2 (leucine-rich repeat kinase 2): PMID:23799078
- Rarres2 (retinoic acid receptor responder 2): PMID:29906243

Identifier: MP:0005632
Synonyms: decreased circulating AAT level; decreased circulating ASAT level; decreased circulating aspartate aminotransferase level; decreased circulating serum glutamic oxaloacetic transaminase level; decreased circulating SGOT level; reduced circulating AAT level
Parent terms: is a abnormal circulating aspartate transaminase level; is a decreased circulating enzyme level
